Organism: Saccharomyces cerevisiae S288C
Source: Saccharomyces Genome Database phenotype annotations

Genes whose perturbation gives this phenotype (1):
- ARV1 (sterol homeostasis protein ARV1): null, classical genetics, transport of C6-NBD-ceramide from the ER to the Golgi is PMID:18287539

Phenotype: small molecule transport: decreased (N-{6-[(7-nitro-2,1,3-benzoxadiazol-4-yl)amino]hexanoyl}sphingosine)
Parent terms: is a small molecule transport: decreased
